Organism: Homo sapiens
Source: Probes & Drugs

Targets (7):
- AR (androgen receptor): biochemical pActivity 5.76
- FYN (FYN proto-oncogene, Src family tyrosine kinase): cellular pActivity 5.52
- HTR2B (5-hydroxytryptamine receptor 2B): cellular pActivity 7.3
- HTR2C (5-hydroxytryptamine receptor 2C): cellular pActivity 5.94
- MAOA (monoamine oxidase A): cellular pActivity 6.78
- SLC6A2 (solute carrier family 6 member 2): cellular pActivity 5.9
- SLC6A3 (solute carrier family 6 member 3): cellular pActivity 5.82

Compound: hydroxypropyl-beta-cyclodextrin
